Organism: Homo sapiens
Source: miEAA, miRTarBase mature

microRNAs (2):
- hsa-miR-92a-3p
- hsa-miR-124-3p

microRNA set: ACAT2
